Organism: Homo sapiens
Source: Enrichr library GO Biological Process 2026
Set type: genes annotated to a Gene Ontology biological process
Resource: http://www.geneontology.org/

Genes (14):
- SLC45A2 (solute carrier family 45 member 2)
- IL4I1 (interleukin 4 induced 1)
- PAH (phenylalanine hydroxylase)
- THAP4 (THAP domain containing 4)
- HGD (homogentisate 1,2-dioxygenase)
- TH (tyrosine hydroxylase)
- TAT (tyrosine aminotransferase)
- IYD (iodotyrosine deiodinase)
- FAH (fumarylacetoacetate hydrolase)
- OCA2 (OCA2 melanosomal transmembrane protein)
- TYR (tyrosinase)
- TTC36 (tetratricopeptide repeat domain 36)
- DCT (dopachrome tautomerase)
- HPD (4-hydroxyphenylpyruvate dioxygenase)

Set: Tyrosine Metabolic Process (GO:0006570)
